Organism: Homo sapiens
Source: miEAA, NPInter mature

microRNAs (7):
- hsa-miR-16-1-3p
- hsa-miR-320a-3p
- hsa-miR-320b
- hsa-miR-320c
- hsa-miR-320d
- hsa-miR-4429
- hsa-miR-449c-5p

microRNA set: KCND3
